Organism: Macaca mulatta
Source: Gene Ontology annotations
Aspect: molecular function
Evidence codes: IBA biological aspect of ancestor

Genes annotated directly (1):
- MUTYH (mutY DNA glycosylase): enables, IBA

GO term: adenine/guanine mispair binding
Binding to a double-stranded DNA region containing an A/G mispair.
Identifier: GO:0035485
Synonyms: A/G mispair binding; guanine-adenine mispair binding
Parent terms: is a mismatched DNA binding
